Disease: progressive supranuclear palsy
Species: Drosophila melanogaster
Database: Alliance of Genome Resources disease annotations
Description: A movement disease that is characterized by serious and progressive problems with control of gait and balance, along with complex eye movement and thinking problems. It involves gradual deterioration and death of specific volumes of the brain.
Identifier: DOID:678
Synonyms: Familial Progressive Supranuclear Palsy; Progressive Supranuclear Ophthalmoplegia; progressive supranuclear palsies; PSP; Richardson's Syndrome; Richardson Syndrome
Parent terms: is a movement disease; is a ophthalmoplegia; is a basal ganglia disease; is a tauopathy
Evidence codes: IEA electronic annotation

Associated genes (7):
- cocoon (cocoon): marker via orthology, IEA based on TARDBP (Hsa)
- lic (licorne): implicated via orthology, IEA based on MAP2K6 (Hsa)
- Ogg1 (8-oxoguanine DNA glycosylase): marker via orthology, IEA based on OGG1 (Hsa)
- Sod1 (Superoxide dismutase 1): marker via orthology, IEA based on SOD1 (Hsa)
- Sod3 (Superoxide dismutase 3): marker via orthology, IEA based on SOD1 (Hsa)
- tau (tau): implicated via orthology, IEA based on MAPT (Hsa)
- TBPH (TAR DNA-binding protein-43 homolog): marker via orthology, IEA based on TARDBP (Hsa)
